# Tbr1 (T-box brain transcription factor 1)

Organism: Mus musculus
Source: RegNetwork

Targets (4):
Calb2, Emx2, Fezf2, Nkx2-1
